Organism: Mus musculus
Source: MSigDB 2026.2.Mm, GO biological process

Members (9):
Acacb, Emb, Myc, Slc16a1, Slc16a3, Slc16a7, Slc25a12, Slc5a12, Slc5a8

Gene list: GOBP_LACTATE_TRANSMEMBRANE_TRANSPORT
lactate transmembrane transport
Exact source: GO:0035873
